# FOXO1 (forkhead box O1)

Organism: Homo sapiens
Source: ChEA3 tissue library, adipose
Content: genes co-expressed with the factor in samples of this tissue

Co-expressed genes (300):
PIK3R1, TACC1, FZD4, AFF1, CPM, BCL2, ZNF704, NRIP1, WNK1, PREX2, AR, DOCK9, YPEL2, TFDP2, RMND5A, SOX5, CFLAR, PARD3B, ACACB, GHR, EIF4EBP2, MOB3B, DDI2, KIF16B, ZNF366,
SHROOM4, ROCK2, PLXNA4, PPM1L, PPP1R12B, PLEKHM3, CAPS2, ABLIM1, ATOSA, MTMR12, FIGN, FLT1, SORBS1, ATXN1L, PTPRM, APBB2, UVRAG, RBMS3, USF3, NCOA1, PPP1R9A, ATP9A, DIAPH2, SMARCA2, HIPK3,
DICER1, ITSN1, ZBTB16, TMTC1, ARHGEF6, ADRB2, DMAC2L, GRK3, CACHD1, DIP2C, EBF1, ITSN2, MRTFB, LIFR, RALGAPA2, RNF180, LRRC8C, PTGER3, BICRAL, CALCRL, COBLL1, MYCBP2, PCDHB16, FGD4, RAPGEF5,
FOXJ3, AHCTF1, LRCH1, MKLN1, DENND11, TAF8, ARHGEF7, MED13L, LNX1, RNF217, F8, SYNE2, FOXN3, ZFAND5, FNIP2, C2CD2, FRY, SASH1, SIK2, MYO5C, MTMR10, PIK3CB, ARHGAP21, PDZD2, LONRF2,
KANSL1L, IGF1, CYP4Z2P, PIKFYVE, FAM13A, TLN2, KDM3B, BRAF, FRMD4A, SECISBP2, ARPP19, MYORG, ASH1L, ANKRD40, KDM7A, NR2C2, CELF2, DNM3, GOLGA4, ABCA5, AFDN, MDM4, SP1, GSE1, UTRN,
SSH2, FOXO3, FYCO1, SH3D19, PIAS1, NTRK2, MTSS1, COL25A1, B4GALNT2, VPS13D, THRB, POU2F1, CYP2R1, KCNB1, DRC9, CEP112, MCTP1, RP11-460N11.2, SH3BGRL2, HECW2, ATF7IP, KALRN, ADGRF5, CLASP2, ATP2B4,
PTPN11, GOLGB1, TRMT10B, FRYL, SHE, THSD7A, PTPRB, GLUL, RLIMP1, MPPED2, TMEM268, LYST, RGS22, TGFBR3, SESTD1, ACVR1C, INO80D, LPP, ANO2, DMD, PLCL1, MTUS1, INSR, TENM1, GPR155,
UBR3, DDR2, STAT5B, MON2, RNF38, KMT2C, FAM117B, SEC24B, SPEN, MAOA, FKBP5, EPB41L2, AC013461.1, STARD9, USP13, TSHZ2, ELK4, WDR33, ARID4A, HYCC2, PRKCH, TCF4, ZBTB44, CEP126, RBMS2,
NFIB, SPRY1, CARINH, PELI2, CYP4X1, GAB1, EEF2K, KLHL3, EFCAB14, CERT1, NFIA, PIK3R3, STRN, PDE8B, ARHGAP31, RNF19A, EPAS1, FNBP1L, SNX1, SIPA1L2, ZNF33A, RBM28, MPDZ, PTPN4, ITGA1,
N4BP2L2, LAMA3, PRKAR2B, NBPF19, ACADSB, FREM1, TCEANC2, ANKRD12, MAST4, FBXO25, CRYBG3, ZNF264, NFAT5, FGF13, JHY, MPV17L, USP24, SEC14L1, PIK3C2A, EXOC6B, TEAD1, PDK4, AGFG1, HELZ, RASGRF2,
PER3, AGO3, BMPR2, QTMAN, DNAAF9, PARM1, PLXDC2, ZNF431, RNF150, BLTP1, RBM33, CEP68, CCDC50, HIPK2, ZNF280D, TACC2, MTARC1, MARK1, FHL5, DGKE, CREBRF, FAM107A, STAU2, ZNF621, THSD7B,
YIPF6, RP11-274B21.1, MYOM1, MAN1A1, DOP1A, CD93, EIF4E3, AKAP11, GNAL, MAGI1, ZNF160, PCM1, ZFP3, STARD13, GREB1L, MFSD6, SLC19A3, NSD3, NKTR, ZNF292, TLDC2, FBXW7, MGAT4A, RP11-213G2.3, PCDHB12
